microRNA: gga-miR-1746
Species: Gallus gallus
Database: miRDB v6.0
Method: targets predicted by MirTarget, scored from 50 to 100; a score above 80 is most likely real

Predicted targets, score 80 to 90 (107):
AHR1A, LRP12, PRKAA1, NDFIP2, LOC421690, ADAT1, PEX5L, RAB11A, PSD3, FOXQ1, PRPSAP1, LOC422051, NPPA, ORC2, QKI, STS, THUMPD3, ARFGEF1, OTOA, ERMARD, NENF, RPUSD4, PDP2, CCNL2, AHI1,
MRPL27, DUT, FRS2, HINT1, DCP1A, CYSLTR2, TRIO, RBM11, INSYN2A, GXYLT2, TNFRSF8, SERINC5, CHP1, PWWP2A, COL4A3, BDH1A, SFXN2, ADAM8, RHOBTB3, C9orf85, GPM6B, PPP1R36, NDUFV3, CYP39A1, TP53I11,
PDZRN4, IGF2BP3, SPTSSA, ZMYM4, CCDC117, LRP3, CFLAR, LCLAT1, CASP2, KLHL18, ENTPD1, DMRT1, BCL2L13, PPM1A, CHPT1, OPN4, FAM65C, GHRH, TLR4, MACROH2A2, CLTCL1, BCL2, DBR1, SCYL3, GGA3,
AQP12A, BTBD11, PRKAA2, AKAP1, PNRC2, BMF, AKT3, ATRN, SPAM1, XKR9, ERP29, SETMAR, ARHGAP25, LOC430496, HSPA13, HPGD, ISY1, LOC771515, KCNK2, GLP2R, AQP11, SVIL, AKAP11, TRIM67, HID1,
RNF150, COMMD6, DFFB, SLC9A3, GTF3C5, PLAGL2, DDX17

Predicted targets, score 90 to 100 (23):
ABTB1, ADI1, C2orf50, CCNT2, CDC40, CFAP58, EVI5, GABPB1, HAPSTR1, KIAA0930, KIF3B, KLHDC4, KSR1, MAP2, POLR3G, PTPN7, RAB39B, RNF4, RTN4RL1, SRD5A1, SYNPO2L, TGM2, XKR6

Transcript models since retired from RefSeq, score 80 or more (72):
XM_004936599, XM_004937316, XM_004938428, XM_004940867, XM_004941191, XM_004942242, XM_004942243, XM_004944227, XM_004945303, XM_004949600, XM_015273158, XM_015273159, XM_015274066, XM_015274067, XM_015274086, XM_015275348, XM_015275351, XM_015275687, XM_015275701, XM_015276239, XM_015277822, XM_015278509, XM_015280708, XM_015281090, XM_015281092,
XM_015283984, XM_015285485, XM_015285895, XM_015285896, XM_015287560, XM_015287564, XM_015287565, XM_015288745, XM_015289420, XM_015289425, XM_015292497, XM_015292610, XM_015293052, XM_015293053, XM_015293054, XM_015293213, XM_015294559, XM_015294560, XM_015294561, XM_015295301, XM_015295640, XM_015295641, XM_015295642, XM_015295643, XM_015295645,
XM_015295646, XM_015295647, XM_015296458, XM_015296491, XM_015296492, XM_015296493, XM_015296494, XM_015296495, XM_015296496, XM_015296498, XM_015296501, XM_015296502, XM_015296504, XM_015296505, XM_015296507, XM_015296508, XM_015296512, XM_015296514, XM_015300482, XM_413970, XM_414135, XM_421281
